iModulon: GntR/TyrR iModulon
Species: Escherichia coli K-12 MG1655
Database: iModulonDB, dataset precise278
Regulator: GntR or TyrR
Function: Gluconate catabolism and tyrosine biosynthesis
Category: Carbon Source Utilization
Overlap with the known regulon: precision 87%, recall 54%
Method: independent component analysis of an RNA expression compendium
Expression variance explained: 0.00%

Member genes:
- aroP (b0112): aromatic amino acid:H(+) symporter AroP [Intracellular trafficking, secretion, and vesicular transport]
- eda (b1850): KHG/KDPG aldolase [Carbohydrate transport and metabolism]
- edd (b1851): phosphogluconate dehydratase [Amino acid transport and metabolism]
- tyrP (b1907): tyrosine:H(+) symporter [Amino acid transport and metabolism]
- mtr (b3161): tryptophan:H(+) symporter Mtr [Amino acid transport and metabolism]
- gntT (b3415): high-affinity gluconate transporter [Inorganic ion transport and metabolism]
- gntK (b3437): D-gluconate kinase, thermostable [Nucleotide transport and metabolism]
- fdoI (b3892): formate dehydrogenase O subunit gamma [Energy production and conversion]
- fdoH (b3893): formate dehydrogenase O subunit beta [Energy production and conversion]
- idnR (b4264): DNA-binding transcriptional dual regulator IdnR [Transcription]
- idnT (b4265): L-idonate/5-ketogluconate/gluconate transporter [Inorganic ion transport and metabolism]
- idnO (b4266): 5-keto-D-gluconate 5-reductase [Lipid transport and metabolism]
- idnD (b4267): L-idonate 5-dehydrogenase [Amino acid transport and metabolism]
- idnK (b4268): D-gluconate kinase, thermosensitive [Nucleotide transport and metabolism]
- gntU (b4476): low-affinity gluconate transporter [Inorganic ion transport and metabolism]
